# alcohol-related birth defects

Organism: Caenorhabditis elegans
Source: Alliance of Genome Resources disease annotations
Evidence codes: IEA electronic annotation

A fetal alcohol spectrum disorder that results in damage to organs, bones, or muscles due to prenatal alcohol exposure.

Associated genes (2):
- rskn-1 (Putative ribosomal protein S6 kinase alpha-1;Ribosomal protein S6 kinase): implicated via orthology, IEA based on RPS6KA1 (Hsa)
- unc-44 (AO66 ankyrin;Ankyrin-2;Trans-sialidase;UNC-44;ZU5 domain-containing protein): implicated via orthology, IEA based on ANK3 (Hsa)

Identifier: DOID:0050668
Synonyms: alcohol fetopathy; alcohol-related birth defect; ARBD
Parent terms: is a fetal alcohol spectrum disorder
